negative regulation of calcium ion transport
Homo sapiens, miEAA, miRPathDB GO Biological process mature

microRNAs (4):
hsa-miR-143-3p, hsa-miR-146a-5p, hsa-miR-196b-5p, hsa-miR-21-5p
